Gene-disease associations from all sources, text mining included, DisGeNET
Organism: Homo sapiens

Connective tissue inflammation: GAD2
Consciousness Disorders: ALB
Consecutive exotropia: FANCE, ELOVL6
Conspicuously happy disposition: SLC9A6, SATB2, SIN3A, KANSL1
Constant exotropia: PHOX2B
Constitutional aplastic anemia: IFNA1, IFNA13, IFNG, IL2, TERC
Constitutional delay of puberty: NR0B1, BGLAP, GNRHR, KISS1R
Constricted iliac wings: GALNS, GLB1
Constrictive Bronchiolitis: IFNG, ELN, OGN
Contact urticaria: SELE
Contagious bovine pleuropneumonia: LPA
Contiguous ABCD1 DXS1357E deletion syndrome: ABCD1, BCAP31
Contiguous Abcd1-Dxs1375e Deletion Syndrome: BCAP31, ABCD1
Continuous Muscle Fiber Activity, Hereditary: KCNA1
Continuous leakage of urine: PLA2G15, ACSS2, ACCS
Continuous spike and waves during slow sleep: GRIN2A, SRPX2, NEXMIF, AQP4, KCNQ2
Contracture of joint of thumb: L1CAM, ANTXR2
Contracture of the distal interphalangeal joint of the fingers: PTCH1
Contracture of the proximal interphalangeal joint of the 3rd finger: H3-3A
Contracture of the proximal interphalangeal joint of the 5th finger: HOXD13, LIFR, PIGL
Contractures of the interphalangeal joint of the thumb: ECE1
Contractures of the large joints: CLIC2, DPM2, PLAA
Contralateral Breast Carcinoma: BRCA1, BRCA2
Contrast Sensitivity: INPP5D, PDZK1, SPAG16
Conus Medullaris Syndrome: PLAT, CCL2, TNF
Conventional Dermatofibrosarcoma Protuberans: COL1A1, PDGFB
Conventional Lipoma: CDKN2A, HMGA2, H3P10
Convergence Insufficiency: XPA, PHIP, SALL4, CRLF1
Convergence Nystagmus: RPGRIP1
Convulsion in childhood: IL1A, IL1B, MECP2, RECQL4, ENOSF1
Convulsions, Benign Familial Infantile, 1: KCNQ2, BFIS1, BFIS4
Convulsions, Benign Familial Infantile, 4: SCN2A, BFIS1, BFIC2, BFIS4
Convulsive disorder: ACP1, CLCN6, HP
Copper accumulation in liver: SLC30A10, CCDC115
Coproporphyria: CPOX
Coproporphyrinuria: CPOX
Cor Triatriatum: G6PC3
Coralliform cataract: CRYGD, GJA3
Corkscrewing: PLAT
Corn of toe: KLK3, PLA2G15, ACSS2, ACCS
